Phenotype: increased cell population growth on sucrose carbon source
Species: Schizosaccharomyces pombe
Database: PomBase single-locus phenotype annotations
Description: A vegetative cell population growth phenotype in which cell growth is increased relative to normal in a medium containing sucrose as the carbon source.
Identifier: FYPO:0009076
Synonyms: increased vegetative cell growth on sucrose carbon source
Parent terms: is a increased vegetative cell population growth
Child terms with annotated genes: increased cell population growth rate on sucrose carbon source (1)

Genes whose perturbation gives this phenotype (108):
- srb11 (cyclin CycC-like Srb mediator subunit Srb11): srb11delta (deletion, cell growth assay) PMID:37787768
- sep1 (DNA-binding forkhead transcription factor Sep1): sep1delta (deletion, cell growth assay) PMID:37787768
- vps3 (GTPase regulator Vps3): vps3delta (deletion, cell growth assay) PMID:37787768
- hrp1 (CENP-A chaperone, CHD family Hrp1): hrp1delta (deletion, cell growth assay) PMID:37787768
- SPOM_SPCC191.10 (uncharacterized protein): SPCC191.10delta (deletion, cell growth assay) PMID:37787768
- cek1 (serine/threonine protein kinase Cek1): cek1delta (deletion, cell growth assay) PMID:37787768
- rpl1902 (60S ribosomal protein L19): rpl1902delta (deletion, cell growth assay) PMID:37787768
- SPOM_SPBC24C6.09C (phosphoketolase family protein): SPBC24C6.09cdelta (deletion, cell growth assay) PMID:37787768
- rpl4301 (60S ribosomal protein eL43): rpl4301delta (deletion, cell growth assay) PMID:37787768
- SPOM_SPAP27G11.16 (uncharacterized protein): SPAP27G11.16delta (deletion, cell growth assay) PMID:37787768
- rps403 (40S ribosomal protein eS4): rps403delta (deletion, cell growth assay) PMID:37787768
- etf2 (electron transfer flavoprotein alpha subunit): etf2delta (deletion, cell growth assay) PMID:37787768
- cap1 (adenylyl cyclase-associated protein Cap1): cap1delta (deletion, cell growth assay) PMID:37787768
- tom7 (mitochondrial TOM complex subunit Tom7): tom7delta (deletion, cell growth assay) PMID:37787768
- SPOM_SPBPB10D8.07C (transporter): ssu4delta (deletion, cell growth assay) PMID:37787768
- toc1 (Tor complex Tor2-interacting protein 1): toc1delta (deletion, cell growth assay) PMID:37787768
- fap2 (L-saccharopine oxidase): fap2delta (deletion, cell growth assay) PMID:37787768
- SPOM_SPAC4G8.08 (mitochondrial iron ion transporter): mrs4delta (deletion, cell growth assay) PMID:37787768
- dre4 (splicing-associated factor Dre4): dre4delta (deletion, cell growth assay) PMID:37787768
- SPOM_SPAC11D3.01C (Con-6 family protein): SPAC11D3.01cdelta (deletion, cell growth assay) PMID:37787768
- rfp1 (SUMO-targeted ubiquitin-protein ligase subunit Rfp1): rfp1delta (deletion, cell growth assay) PMID:37787768
- gap1 (GTPase-activating protein Gap1): gap1delta (deletion, cell growth assay) PMID:37787768
- caf1 (CCR4-NOT core DEDD family RNase subunit Caf1): caf1delta (deletion, cell growth assay) PMID:37787768
- mmd1 (deoxyhypusine hydroxylase): mmd1delta (deletion, cell growth assay) PMID:37787768
- ski2 (Ski complex RNA helicase Ski2): ski2delta (deletion, cell growth assay) PMID:37787768
- apl1 (AP-2 adaptor complex subunit Apl1): apl1delta (deletion, cell growth assay) PMID:37787768
- agn1 (cell wall glucan endo-1,3-alpha-glucosidase Agn1): agn1delta (deletion, cell growth assay) PMID:37787768
- SPOM_SPAP8A3.07C (phospho-2-dehydro-3-deoxyheptonate aldolase): aro3delta (deletion, cell growth assay) PMID:37787768
- rpp103 (ribosomal protein P1): rpp103delta (deletion, cell growth assay) PMID:37787768
- hal4 (serine/threonine protein kinase Hal4): hal4delta (deletion, cell growth assay) PMID:37787768
- rex4 (exoribonuclease Rex4): rex4delta (deletion, cell growth assay) PMID:37787768
- tpp2 (tripeptidyl-peptidase II Tpp2): tpp2delta (deletion, cell growth assay) PMID:37787768
- SPOM_SPBC17A3.05C (J domain-containing protein): SPBC17A3.05cdelta (deletion, cell growth assay) PMID:37787768
- syj1 (inositol-1,4,5-trisphosphate 5-phosphatase 1): syj1delta (deletion, cell growth assay) PMID:37787768
- pmd1 (leptomycin transmembrane transporter Pmd1): pmd1delta (deletion, cell growth assay) PMID:37787768
- dsc4 (DSC E3 ubiquitin ligase complex subunit Dsc4): dsc4delta (deletion, cell growth assay) PMID:37787768
- ppk25 (serine/threonine protein kinase Ppk25): ppk25delta (deletion, cell growth assay) PMID:37787768
- rei1 (ribosome biogenesis protein): rei1delta (deletion, cell growth assay) PMID:37787768
- rpl302 (60S ribosomal protein L3): rpl302delta (deletion, cell growth assay) PMID:37787768
- mug15 (protein mug15): mug15delta (deletion, cell growth assay) PMID:37787768
- meu10 (GPI-anchored protein Meu10): meu10delta (deletion, cell growth assay) PMID:37787768
- nhm1 (m7G(5')pppN diphosphatase): nhm1delta (deletion, cell growth assay) PMID:37787768
- rpt6 (proteasome regulatory subunit Rpt6): rpt6delta (deletion, cell growth assay) PMID:37787768
- rec14 (Ski complex WD repeat subunit Ski8): rec14delta (deletion, cell growth assay) PMID:37787768
- ski3 (Ski complex TPR repeat subunit Ski3): ski3delta (deletion, cell growth assay) PMID:37787768
- rqt3 (CUE domain-containing protein Cue3): rqt3delta (deletion, cell growth assay) PMID:37787768
- arg41 (argininosuccinate lyase): arg41delta (deletion, cell growth assay) PMID:37787768
- SPOM_SPBCPT2R1.03 (uncharacterized protein): SPBCPT2R1.03delta (deletion, cell growth assay) PMID:37787768
- pab2 (poly(A)-binding protein Pab2): pab2delta (deletion, cell growth assay) PMID:37787768
- ssr3 (SWI/SNF and RSC complex subunit Ssr3): ssr3delta (deletion, cell growth assay) PMID:37787768
- rpp102 (ribosomal protein P1): rpp102delta (deletion, cell growth assay) PMID:37787768
- atp7 (F0-ATPase subunit D): atp7delta (deletion, cell growth assay) PMID:37787768
- mnr2 (vacuolar CorA family magnesium ion transmembrane transporter Mnr2): mnr2delta (deletion, cell growth assay) PMID:37787768
- SPOM_SPAC20G4.09 (uncharacterized protein): SPAC20G4.09delta (deletion, cell growth assay) PMID:37787768
- SPOM_SPAC144.17C (6-phosphofructo-2-kinase): SPAC144.17cdelta (deletion, cell growth assay) PMID:37787768
- SPOM_SPAPB24D3.03 (agmatinase): agm2delta (deletion, cell growth assay) PMID:37787768
- SPOM_SPBC3H7.05C (uncharacterized protein): acn1delta (deletion, cell growth assay) PMID:37787768
- rpl1502 (60S ribosomal protein eL15): rpl1502delta (deletion, cell growth assay) PMID:37787768
- aca1 (L-azetidine-2-carboxylic acid acetyltransferase Aca1): aca1delta (deletion, cell growth assay) PMID:37787768
- gef1 (RhoGEF for Cdc42 (Gef1)): gef1delta (deletion, cell growth assay) PMID:37787768
- ptc2 (serine/threonine protein phosphatase PP2C catalytic subunit Ptc2): ptc2delta (deletion, cell growth assay) PMID:37787768
- vgl1 (vigilin): vgl1delta (deletion, cell growth assay) PMID:37787768
- meu14 (sporulation specific PIL domain protein Meu14): meu14delta (deletion, cell growth assay) PMID:37787768
- ate1 (arginine-tRNA--protein transferase): ate1delta (deletion, cell growth assay) PMID:37787768
- sgp1 (sphingosine-1-phosphate phosphatase): sgp1delta (deletion, cell growth assay) PMID:37787768
- rbd2 (rhomboid protease Rbd2): rbd2delta (deletion, cell growth assay) PMID:37787768
- SPOM_SPAC1F12.10C (NADPH-hemoprotein reductase): SPAC1F12.10cdelta (deletion, cell growth assay) PMID:37787768
- phb1 (prohibitin Phb1): phb1delta (deletion, cell growth assay) PMID:37787768
- mrt4 (mRNA turnover and ribosome assembly protein Mrt4): mrt4delta (deletion, cell growth assay) PMID:37787768
- hpz2 (zf PARP type zinc finger protein Hpz2): hpz2delta (deletion, cell growth assay) PMID:37787768
- sre2 (membrane-tethered transcription factor): sre2delta (deletion, cell growth assay) PMID:37787768
- thi5 (DNA-binding transcription factor Thi5): thi5delta (deletion, cell growth assay) PMID:37787768
- tsr401 (20S rRNA accumulation protein 4): tsr401delta (deletion, cell growth assay) PMID:37787768
- ppk8 (serine/threonine protein kinase Ppk8): ppk8delta (deletion, cell growth assay) PMID:37787768
- gyp10 (GTPase-activating protein Gyp10): gyp10delta (deletion, cell growth assay) PMID:37787768
- mim1 (MIM complex subunit Mim1): mim1delta (deletion, cell growth assay) PMID:37787768
- mms2 (ubiquitin-conjugating enzyme Mms2): mms2delta (deletion, cell growth assay) PMID:37787768
- imt3 (mannosyltransferase Imt3): imt3delta (deletion, cell growth assay) PMID:37787768
- fmp40 (adenylyltransferase): sel0delta (deletion, cell growth assay) PMID:37787768
- SPOM_SPAPB1A11.03 (L-lactate dehydrogenase (cytochrome)): SPAPB1A11.03delta (deletion, cell growth assay) PMID:37787768
- mug165 (protein mug165): mug165delta (deletion, cell growth assay) PMID:37787768
- SPOM_SPAC24H6.10C (phospho-2-dehydro-3-deoxyheptonate aldolase): aro4delta (deletion, cell growth assay) PMID:37787768
- tlc4 (TLC domain-containing protein Tlc4): tlc4delta (deletion, cell growth assay) PMID:37787768
- dsc1 (ubiquitin-protein ligase E3): dsc1delta (deletion, cell growth assay) PMID:37787768
- cwf18 (protein Cwf18): cwf18delta (deletion, cell growth assay) PMID:37787768
- rpl2801 (60S ribosomal protein uL15): rpl2801delta (deletion, cell growth assay) PMID:37787768
- rox3 (mediator complex subunit Med19): rox3delta (deletion, cell growth assay) PMID:37787768
- pdp1 (PWWP domain protein Pdp1): pdp1delta (deletion, cell growth assay) PMID:37787768
- tmf1 (TATA element modulatory factor-like protein): tmf1delta (deletion, cell growth assay) PMID:37787768
- SPOM_SPBC1198.03C (uncharacterized protein): SPBC1198.03cdelta (deletion, cell growth assay) PMID:37787768
- bag101 (BAG family molecular chaperone regulator Bag101): bag101delta (deletion, cell growth assay) PMID:37787768
- rdl2 (thiosulfate sulfurtransferase Rdl2): rdl2delta (deletion, cell growth assay) PMID:37787768
- idn1 (gluconokinase): idn1delta (deletion, cell growth assay) PMID:37787768
- gcn20 (AAA family ATPase Gcn20): gcn20delta (deletion, cell growth assay) PMID:37787768
- yip11 (SMN complex subunit Yip11/Gem2): yip11delta (deletion, cell growth assay) PMID:37787768
- fio1 (Fe transporter/Cu oxidase Fio1): fio1delta (deletion, cell growth assay) PMID:37787768
- mug184 (protein mug184): mug184delta (deletion, cell growth assay) PMID:37787768
- pmp1 (dual-specificity MAP kinase phosphatase Pmp1): pmp1delta (deletion, cell growth assay) PMID:37787768
- sst1 (calcium permease): sst1delta (deletion, cell growth assay) PMID:37787768
- rad54 (DNA repair protein): rad54delta (deletion, cell growth assay) PMID:37787768
- mfc1 (transporter mfc1): mfc1delta (deletion, cell growth assay) PMID:37787768
- smp4 (protein Smp4): smp4delta (deletion, cell growth assay) PMID:37787768
- sds21 (serine/threonine protein phosphatase PP1 catalytic subunit Sds21): sds21delta (deletion, cell growth assay) PMID:37787768
- pex3 (peroxin-3 peroxisome import protein): pex3delta (deletion, cell growth assay) PMID:37787768
- pet127 (RNA metabolism pathway protein Pet127): pet127delta (deletion, cell growth assay) PMID:37787768
- icl1 (isocitrate lyase): icl1delta (deletion, cell growth assay) PMID:37787768
- ker1 (DNA-directed RNA polymerase I complex subunit Ker1): ker1delta (deletion, cell growth assay) PMID:37787768
- hsp3101 (glyoxylase III Hsp3101): hsp3101delta (deletion, cell growth assay) PMID:37787768

Further genes annotated to more specific terms (1):
- pyk1 (pyruvate kinase)
